Set: negative regulation of erbb signaling pathway
Species: Homo sapiens
Database: Harmonizome dataset GO Biological Process Annotations 2015
Description: Any process that stops, prevents or reduces the frequency, rate or extent of ERBB signaling pathway. (Gene Ontology, GO_1901185)
Link: http://amigo.geneontology.org/amigo/term/GO:1901185
Set type: biological process

Genes (44):
AP2A1 AP2A2 AP2B1 AP2M1 AP2S1 ARHGEF7 CBL CBLC CDC42 CLTA DAB2IP EGF EGFR EPN1 EPS15 EPS15L1 ERRFI1 GRB2 HGS ITGA1 LGMN NUP62 PSEN1 PTPN2 PTPRJ
RAB7A RNF115 RNF126 RPS27A SH3GL2 SH3KBP1 SNX6 SOCS4 SOCS5 SPRY1 SPRY2 STAM STAM2 TFAP2A UBA52 UBB UBC ZFYVE28 ZGPAT
